# Melanocytes, Cornea

Organism: Homo sapiens
Source: singleCellBase
Tissue: Cornea

Markers, PMID 33388438 (3):
- MLANA (melan-A)
- TYR (tyrosinase)
- TYRP1 (tyrosinase related protein 1)

Papers: Single-cell transcriptomics identifies limbal stem cell population and cell types mapping its differentiation trajectory in limbal basal epithelium of Human cornea
